Gene set: Salivary_gland (part 3 of 5)
Species: Homo sapiens
Database: Enrichr library Jensen TISSUES
Set type: genes or proteins expressed in a tissue or cell type
Resource: http://tissues.jensenlab.org/

Genes, continued:
ISX, CAPZB, PHIP, ATM, TBPL2, BCL2L11, RNF222, XPR1, POLR1F, FAM234B, PHKB, DHX38, ZNF34, KLHL25, ZNF493, ADCK2, TEX47, EFTUD2, YAF2, HOXC10, TPST1, NPRL3, RTBDN, MMGT1, B9A019,
GNAI3, TOMM40, PKP4, CERS6, LZTR1, C1QTNF9B, TMEM186, ANO5, STK39, CFAP299, CINP, EIF3B, SSBP4, GRINA, ZKSCAN7, SPANXC, CCNB1, STAT5A, TSLIG3B, MAG, BDP1, FAM167A-AS1, C12orf43, BTN2A2, PIGZ,
SLU7, UBR4, DYNC2I2, SLC35A3, METTL22, EIPR1, AXL, PLSCR2, RIMBP2, GDPD3, R3HDM1, ENTREP3, PSMB11, HMGN5, COTL1, ZFYVE16, CEACAM3, RILP, H3C10, UBAC1, RNF32, MAN2B2, CDPF1, ALG9, FAM167A,
ISCU, ID4, GFRA1, STT3B, GLE1, ZFP41, MIPEP, TBC1D26, DHCR24, H1-1, FOXI1, RCN1, ZNF675, RAMP2, KRTAP8-1, SCPEP1, VPS37A, C1GALT1, CDK17, SLMAP, SLC16A13, ESM1, CD180, CD47, UBE2S,
CASTOR2, WDR41, S1PR1, TTC7B, BTBD3, KCNK5, AKR1A1, ALG13, C18orf54, ZNF8, SDF2, PRM1, CSNK1G2, EVI5, HSDL2-AS1, H2AX, DGCR6, NUDCD3, SCRN3, ELP1, RAPGEF2, SERINC4, NR2C2, TMEM156, ACBD6,
C2CD2, CFLAR, DPP9, CCDC71, KLHDC3, XAGE3, FAS, SFXN3, LIPK, ZNF703, NSRP1, PAQR9, DIPK1B, ZSCAN21, RAB5A, RBM12B, VWA5A, METTL3, ALKBH3, SON, CATSPERT, NEK6, NOP10, SLC66A1LP, PRKCI,
TMTC2, MALT1, MPP2, LOC100288966, CNNM3, MLF1, GRB10, HSPB1, TM7SF2, THSD4, ZNF114, MACROD1, SNX30, ZNF519, WDR90, MED13, FAM171A2, CATSPERZ, PRKACA, ANKRD6, EML5, NEBL, TTBK2, LINC02694, SORT1,
FKRP, SCX, HIBADH, SDAD1, PSMB10, DPF2, JAKMIP2, OAS1, ELOA2, AIMP2, C1orf220, UBIAD1, JUND, CRKL, ADSS1, OLFM2, RNF11, DDX25, MYEF2, AMOTL2, PRB4, SYT12, ATF6, NCMAP, ARB2A,
RPTOR, ZIK1, ZXDC, CLEC1A, PPA1, GPS1, DCXR, ABL1, MYO10, GNB1L, MARK1, WNK4, DRC12, ALOX5, SERPINF2, GRXCR1, OTOR, UBA7, NXF3, CACNA2D1, DUSP26, CNOT6L, VAPA, H2BC21, CYP46A1,
TBX22, GSTM2, COL23A1, TFPI2, CDC50B, MSANTD2, HILPDA, MRPL34, FANCA, ZNF845, NCKAP5, PRMT1, PSMA4, VPS16, NDRG4, SETDB2, SEC16B, UTS2, PRCP, MYO7A, RAB19, CUL5, CFAP70, MEGF10, TIPARP,
CIROZ, FEM1A, DFFB, GPR19, HAP1, UAP1, PELI2, PCDHB4, G3BP1, SLC8A3, CA3, ARSH, SYNRG, DPM3, MYRIP, PDS5A, CCNA2, VRK2, ZNF841, TCL1A, SLC25A29, GEMIN8, FKBP1C, ZNF33B, C14orf93,
ARSF, SHTN1, ARCN1, FAM3B, PTPN13, WDR13, PRPF40B, SSX1, ZSCAN31, RGS13, MCCD1, ANKRD29, CDK15, IP6K2, BCAS3, RAD50, NFKBIZ, LSM1, AHNAK, GZMH, COQ10A, ARHGEF1, HIRIP3, GLRA4, ZNF766,
TDRD1, SLC10A1, PARP2, ZFP14, CRISPLD1, SMIM5, STIM2, PLEKHA2, ARHGAP31, MKNK2, ZBTB9, CRYGS, CRYBG2, BHLHE40, RELA, CKB, RRP9, CBL, DZANK1, ICOS, TCEA2, CHN1, APBB1, CARHSP1, RFTN2,
NOP14, PXMP2, EXO5, INSYN1, CYSTM1, UCP1, GPX8, TBC1D17, EVL, BCL2L15, H2BC14, RPS8, RAD54L, YBX2, CBX5, CTU2, GCNT2, MOCOS, NSL1, TOPAZ1, RAB11A, CENATAC, NAP1L4, ZNF543, STRN,
NHERF2, GART, SLN, PDZD2, MAGT1, DNASE2B, IPO5, BCKDHA, QSOX1, TFEC, CECR2, UST, IFIT5, TMEM139, FBXL3, SLC2A12, NIPBL, F5H7K9, ELK3, RBM23, AMIGO2, BAX, NFE2L2, CD86, ARHGAP42,
RILPL2, IRX5, SLC25A11, SRF, CANT1, EXOC7, CTBP1, ESD, ALDH6A1, EPOP, CD2BP2, SLC26A8, TAF1A, KIAA1958, PRR14, ASTE1, ZNF85, TPD52L2, KLHL3, DNAH10, SPHK2, GABBR1, NDST1, COL8A2, PXDC1,
P2RY1, ZNF709, DNAH7, NUP160, PHGDH, INCA1, SPATA2, SMTNL2, FAM24B, COPA, Q86TS6, ANXA2, TIMM10B, TINAGL1, CAPZA1, IL1RAPL2, IFNLR1, SSR3, CFAP300, TAF5L, RUFY4, MAB21L3, VWC2, JCHAIN, RILPL1,
SUPV3L1, TUBG1, PSMD3, B2M, PIAS2, IKZF2, ANKRD7, CLEC14A, RPS24, ZMAT5, CHST11, ANKRD36C, ZNF266, TUBA1C, NODAL, NTAN1, PDE1A, SNX19, Q9UHS9, DNMT1, PTF1A, VCF2, GSTA3, SLC25A32, POLR1G,
ANGPTL4, ARFGEF1, RPS25, TIAM1, LUC7L, LDAH, SCD5, PIP4K2A, EEF2K, GADD45A, LAMC1, KLHL23, UBE3A, RRP36, COCH, SHFL, TMEM182, ABCA13, SLC38A6, SPHK1, ADAMTS2, QPCTL, ELN, CEP85L, PTPN23,
PPCS, ZNF83, ROBO2, THAP3, ATP2B1, FANCL, C6orf118, GTF2F1, RNASE8, UBAP2L, STAC2, KAT5, CIP2A, NT5C, PPP1R14D, EFCAB14, ZNF551, NIN, ZNF250, IFT27, SOS1, HERC2, RALBP1, RPS20, HACD2,
ACSBG1, SSX5, PHF1, GORASP1, BRINP2, GP2, S100A13, RTP3, SYNGR4, CNN2, CLASP2, GPR61, PLPP4, SGCE, SEL1L3, FANCI, LINS1, B9A007, GET3, GOLGA4, AREG, Q6ZRK0, BICD1, SPIN3, CDH18,
ZNF236, SIAE, MAGOH, ORMDL1, MATCAP2, DGKH, UBAP1, SPIN1, CHRM3, ZC3HC1, CYP2D6, LYPD6B, PRKCB, PRDM10, DHRSX, USP33, LARP1, CD151, MSTO1, TBC1D21, ABHD11, SLC25A37, E9PJI5, WWOX, SLC12A2,
YPEL3, SLC25A16, TUSC3, SRA1, DUSP10, HMGXB3, WDR87, GATD3, IL10RB, SULT1A2, ARSI, CCDC102A, MRPS23, NMT1, VPS9D1, RGL4, CNTN2, RUBCN, IL2RG, MXD4, SP140L, C1QL2, CCRL2, ZNF473, C19orf38,
ZIC3, CLPSL2, NDUFAF3, TAF1C, NHERF1, DCLRE1A, THEMIS2, PAGE4, PIP4P1, PRDM1, RIPPLY2, TUBA4A, NEK5, FAM111B, CCDC89, CARD6, TMEM35B, ANKLE2, RAB25, XIRP2, TDRD3, NAA40, SLC41A3, ABAT, CCR9,
CHIA, KDM3A, DDIT4, WDR83OS, SRI, DPH3, OAZ3, KLK10, PLD1, SYT2, MFSD1, FKBP3, MRM1, MANEAL, SULT1E1, PIERCE1, ZNF138, ANKIB1, CEP126, PIMREG, EREG, GARIN3, BOLA2, COMMD10, MAF,
SLC9A8, MAP4, TMEM50B, CIDEB, MLLT3, ESR2, LIN28B, ZMIZ2, UCHL5, COIL, CIAO2A, TSLIG1, GPSM2, EHF, UNC119B, C1QC, PKIA, RAPH1, PMS2, RAB3GAP2, CREB3, DIAPH3, F13A1, YWHAQ, IRF9,
KCNIP2, DEF6, KLF10, CDH20, UBE2Q1, PRUNE1, HDGFL3, MRPS11, PPIL3, MRPL11, ADORA1, RNF14, SMIM19, SLC22A2, MRM2, ASTL, CD101, PPP1R8, B4GALT5, NAA80, CTDP1, LAMB2, PIH1D2, PXDNL, FICD,
SMIM10, PPARD, RAB11B, YA011, FBXO7, WIPF2, CD164L2, EOLA1, CIITA, SCOC, GOLGA8Q, TNIP2, CD244, NDUFA10, PRPF3, SLC26A4, FAM156A, MAL, LRIT3, CGN, C1QBP, C3orf36, CD53, CAPS2, FAM114A2,
SPATA18, SYNGR2, DHPS, VMA22, CENPC, USP17L10, JAG1, TMEM170A, USP1, APOBEC3A, ARSJ, ADIRF, RIPOR3, NRSN1, DRICH1, DNAH6, MDK, SH3GLB2, CISD2, RRH, POLR3GL, NPC2, CADM1, ILF2, NAA15,
ZMYND11, PPIL1, SLC6A11, C9orf152, BCL9, RHOG, PRSS55, MSL1, RXFP3, FAAH2, B4DLE8, ZNF280A, TAF9B, ATF2, CD46, FBXW10, PMVK, GMFB, CNOT4, RASGEF1B, GPHN, TMEM229B, PEX10, DNAAF1, SLFN11,
FYTTD1, GFOD2, PCBP1, CUX2, BLZF1, SLAMF1, UGT8, NDST3, NDUFB8, NEMF, MGST3, VPS37C, FZD5, STK32B, SLC41A2, LSM6, CDIN1, NOTCH4, AP1S3, WHRN, METTL2A, PRSS12, RGL1, TBL1X, CCT8,
EPM2A, SMOX, ORMDL3, C2CD2L, EFNA1, MTRES1, SRD5A1, ARL2, MTA2, ZNF587, C1orf122, SQOR, TRPS1, BCAP29, MPV17, ITM2A, GCSAML, TMEM201, GALNT11, CCDC142, PGR, LGALS3, PHF10, PHYKPL, ZXDB,
HAGH, CD99, EYA2, NTPCR, BRCA1, COX7C, ACTL8, FYN, FAM3A, SWAP70, C2orf69, UBAC2, PXMP4, OPRK1, WDR31, TERF2, PITPNC1, ZNG1E, IQGAP1, ARL6IP1, POU2F1, VPS53, SLC30A9, PRDX5, LMTK2,
GPI, MLH3, DYRK2, THSD7B, LAMA2, SLITRK2, LRRC42, RWDD4, MAPK10, MNS1, NFAT5, PHAX, TUSC2, ARMCX3, UQCRC2, MAPK7, NGB, RBM20, POTEC, TRIAP1, EFR3A, WDR25, MAF1, SLC16A11, EGLN3,
RSPO2, PRKAA2, MANBA, CEP295, BLTP1, CYTIP, C10orf71, TIMP2, KLHL18, MICU3, CDC34, EBF4, SRPK1, SLC22A24, SF3B5, UBE2E3, MT1F, TMEM212, IGF2BP1, GOLT1A, BRIX1, SLC7A2, TASOR, LZTFL1, NF1,
C18orf63, C10orf62, COPZ1, PLCG1, TPRKB, SNTA1, GSTT2B, HYLS1, CHD8, RPL17-C18orf32, CEP152, GTF2B, CFL2, SLC43A2, FBXL6, RASGRF1, ZSCAN18, SYT11, CASC3, LANCL1, SNAPC1, DNAAF2, GCNT3, SEMA4D, SOX8,
CCDC198, PCDHB15, EDDM3B, ZRANB1, SPA17, DUOXA2, RPL35, KRT10-AS1, CDK16, TMEM115, RBBP5, PLSCR1, CBR3, GRM1, NACAD, GDF5, LOXL3, ZNF440, LDLR, NSUN5, POR, UCP2, DEFB133, CD1C, ABCG8,
PHF13, HNRNPH3, PTPN6, MYO1H, GCDH, EPHA7, MIB2, ZDHHC17, AUTS2, NKIRAS1, CA5B, GJA4, RPP14, RALY, FAT4, GRWD1, CES2, SYT14, GOLIM4, PDE4A, EBP, RSL24D1, TMEM65, KAT7, GFRAL,
IL37, PAK4, NBAS, DDX4, ANO2, CNPY4, MMADHC, ERP29, CCDC85B, IFT81, ITPA, OSBPL2, MAPK6, SPIRE1, PIN1, TMEM273, GRHPR, SASH3, SKIC8, TRPC4AP, ASPM, EHBP1L1, PRKN, COG3, TMEM220,
BEND7, HACL2, MAPKAPK3, CREB1, SGMS2, UBQLN1, GPAT4, AIM2, TXNDC11, SYT6, CSPG4, PPIF, THOC3, JADE3, CCNB1IP1, NDUFV2, FREM2, ZNF561, EIF3M, CCN4, KLKB1, CHST6, GUCY2C, LSM5, BAG6,
ARMCX2, AAMDC, DVL3, MTHFD1, CFAP126, RNF41, SCAMP2, ERAL1, PLCG2, AMFR, WNT8B, GPR108, QSER1, TBC1D14, DYRK3, KIRREL1, JTB, LIX1L, MAPT, IQGAP2, ACVR1C, PECR, PNKD, RAB5B, OGG1,
FAXC, CASK, GRIK1, BACE1, NAT2, RBM7, TACSTD2, ZNF317, TOPBP1, APOL1, CHRM2, SLC38A12, AHSA2P, PPIL6, NOC3L, SMARCE1, ZSCAN5A, BMAL1, NRIP2, CFAP53, DOK1, CIB4, BICC1, DNAJC8, SLC39A13,
RAN, ZBED8, KLF5, KAT8, PPP1R12C, NHSL3, MAFB, KRI1, FBXO32, TP63, SOX6, ITIH6, PCSK4, GPT, PPP2CB, GASK1A, EVX2, OR51Q1, AKAP17A, C1GALT1C1, RHOT2, TBX2, IGSF23, VPS72, GNG7,
AIMP1, NUFIP1, NRDE2, ME3, CWH43, CARD8, NRGN, ZNF615, STARD9, ELOA3P, ZNF14, PRSS27, FUNDC2, PVALB, DNAI3, CHTF18, TLR1, PGAP3, ENDOD1, PKHD1, MLXIP, SUSD2, CASTOR3P, MAP2K3, CAMK4,
SLC30A6, INSIG2, BDNF, SERPINI1, ANKRD39, CPN2, PGLYRP4, PRORP, NT5C1A, METTL1, WTAP, GTPBP1, GABRG1, ITGB7, ADA, SAA4, NME1-NME2, CACNA1S, AKR1C3, ZNG1A, MBNL1, HLA-DRA, TSPAN2, PCSK5, RNF123,
ARHGAP17, OR10D3, SLC35D2, MED28, NCOA7, CTSH, KMT2D, ARID3B, SHANK2, GAR1, EPB41L2, DCTN6, SUPT5H, GLRX, GGT1, ENDOV, SLAMF8, C1orf216, RNF32-DT, DCAF1, WDR19, CPOX, MAOA, KAT6A, COPS6,
NAPRT, TCEANC, LPAR5, MBD5, SLC35A4, GH2, UBOX5, TMEM88, TMOD2, ERICH6B, SLX4, RPL3, WNT9B, CDCA4, DRAP1, DNAH17, OLFM1, ARHGEF4, ODF2L, CEBPZ, ASRGL1, AZIN2, PNMA2, AGO1, PHYHIP,
ADAMDEC1, COXFA4, PCNX2, TIMM50, OBSL1, KRTAP4-2, MYRF, ITGA6, RPL22, A4D104, TMEM229A, NECAP1, MPC2, FLJ22184, RAD23A, CDCA5, ITGB1, OLFML2A, PDIA6, EFHC2, ZNF69, FMO2, MARCKSL1, FASTKD5, NDRG1,
NDUFAF1, INHA, AC026703, KCNJ13, NBPF3, TBXAS1, C4orf46, PXYLP1, SDE2, GOSR2, VRK3, CDK8, KIFAP3, SZRD1, AARD, CENPO, ATP10A, PACRGL, RFT1, GZMK, PLPP7, RHCG, GYS1, PATJ, HSPH1,
RARS1, ALG2, F10, TEKT5, PARVB, SH2B3, FBXO42, KLK1, ZNF781, PYCR1, VWA8, CCDC9B, LMNTD2, PLA1A, MEOX2, TIGD4, CIT, ZBTB37, PCNX1, DMXL2, CXCL16, HEATR5B, ZNF394, TRIM55, PCBP4,
ZNF276, CDH2, RBM8A, CARS1, ZNF197, WASHC2A, FGD5, CYFIP2, RPL38, SPECC1, IPO13, SETD7, HMGCS1, CUL4A, SLC38A11, ADCY5, TMPRSS3, MOXD1, GMPS, SNRPD3, ARHGEF16, COL8A1, PROM1, OR10X1, METTL23,
ALDH3A2, NRTN, MRNIP, APOOL, RABGAP1, OR2K2, ANKK1, ZDHHC2, HSPE1, SMAD4, ALDH3A1, GDAP1, DSC2, NRN1L, CNPY1, YIF1A, FDXR, SMARCA2, EEF1D, FBXO41, SLC35E1, GBGT1, CEACAM6, FAM3D, LATS1,
ZNF385B, GRIA3, TTLL9, KRT74, FBXW7, MYO19, TBC1D3F, ODAD1, A2BGT6, SHISA9, G2E3, CALHM1, CDH7, AIFM2, NDUFC1, IFIT2, HSD17B11, SNRPF, ZGRF1, SELL, GTPBP6, ELMOD1, PPP1R3E, MTHFS, MPV17L,
ARHGEF33, SCRN1, ESYT1, I3L0H9, SCMH1, MINDY3, FAT3, NMNAT2, CAB39, SCAF4, USP15, PLCXD2, CEP55, PPP1R27, CBR1, NAALADL2, HADH, KBTBD3, CYP27A1, IQCK, SLC1A1, ZNG1F, TMEM223, MAML1, CTSK,
CDC25A, RBPMS2, ZNF141, WNT4, MAP3K10, EEA1, CAMK2D, TXNIP, ZNF589, ZSCAN29, CAMK2A, CREBL2, ABCC8, IFNGR1, TPRN, OR10K1, SIGLEC5, PDK2, PODXL, ACOT2, FARSB, ATP2A2, COX5B, CDC26, CMTM6,
CREB3L1, MYO16, PTPN14, PARP16, CRYBG3, HABP4, RIOK2, UPF1, PIP, XPOT, RHBDF1, PCYOX1L, DSG3, HSD3B7, UBE2L6, KDM5A, TMEM235, INTS6, SLC9A6, DDX10, S1PR4, MLST8, MRPS28, ACHE, KIF18B,
RAB9B, MAPK15, GNB1, HESX1, CLIC3, SNW1, TMEM258, EID2, TPMT, GANAB, SUMF1, NUP210L, CD79B, FUBP3, BARD1, CFH, WFIKKN2, SYNPO, HACD3, DNAJB6, FSTL5, EPN2, CFAP144P1, LRRC74A, IL20,
SRGAP1, HMOX1, TIA1, ABTB1, MTERF3, CENPB, PPHLN1, YIPF6, NPHP4, PPIA, MB, SV2C, MBD2, PDE12, TMEM248, ZDHHC1, HTRA3, CYP7B1, ABRA, REV1, DAB1, UAP1L1, CD48, BMPR1B, HAND1,
RHOQ, IGF2R, CUL1, ABRAXAS2, WFDC5, ETV6, LSM4, JOSD2, GFI1B, GSTM3, DNAJC10, CFD, OTX2, PRMT6, BTN3A3, PRKCA, ZFP69B, CUTC, ACBD5, ARL4C, CARNMT1, SPMAP1, OR2AE1, BANK1, CSF1,
TYK2, STEEP1, OR7A5, ZNF222, SLC19A1, TLN2, SNRNP35, PARVG, CMTM8, CIMIP2C, JAKMIP3, MET, HPS4, NTRK1, FAM47B, RANBP17, CDC25C, SRSF4, NGRN, SOX10, HOXA9, MAP3K11, PMM1, SRP19, MEIOB,
SCAMP3, PRPF39, ZNF251, USP34, MYO1A, NR4A3, ARMC1, MAP2K6, ZNF460, BLOC1S4, FBXO16, TSG101, MICU1, CELF1, DIRAS3, MORN2, MAP4K2, KLF11, PALM2AKAP2, VPS33B, FBLN1, DDHD2, SAMD11, GRIK2, MAN1A1,
FOXN4, GPBAR1, UBE2J1, C2orf68, NOMO1, UBC, SPATA31H1, AGMAT, C1QTNF9, GSTK1, HHEX, GPS2, NRP2, ZNF200, MRPS5, PRSS1, TMEM147, CXXC4, ARPC3, NDFIP2, EARS2, PDCD11, LYPD6, PDGFRL, WDR55,
CHST9, SERPINA3, CAB39L, MCM3AP, SFT2D2, MSH4, GULP1, P4HB, ZNF836, NUTM2F, SAA1, SOX4, NKIRAS2, APAF1, SENP6, NBPF11, TACO1, UBL4B, INKA2, SDHAF4, PSMC5, NCKAP5L, PTPN4, CX3CL1, ACTR3,
B4GALT7, CLUL1, USP9Y, PLXNB2, ARHGEF5, TNPO1, ACO2, LURAP1, NRDC, TFCP2, ZNF30, SLC38A2, HSPA14, HMGB2, MCRIP2, BAG4, TSR2, MYMK, FAM81B, BEX4, CLTC, LRRC49, ATP2B4, MAPDA, UBE3D,
STX5, SEH1L, PTCD2, RASSF8, RAB36, PRXL2C, GIMAP1, CIB1, ZFP64, EPHX2, PRF1, MBOAT2, SIRAL2, MEF2A, SLC9B1, MORN3, ASPN, LRRC37A3, PXT1, LGI2, TRIM21, NXT2, EIF3L, MRPL4, TRAF5,
CALML6, SDC4, LRBA, MAP3K8, HLX, SS18, TXNDC9, CFAP161, SUPT7L, COL14A1, MTAP, FAM27D1, RPS15A, DENND1B, HDLBP, SYNGR3, ATXN3, DEGS2, E2F5, PALS1, PDCD2, PRSS8, SEM1, SGCG, DGKE,
SCUBE2, KIRREL2, FCHSD1, CCDC61, PCBP2, KCTD20, ACTL9, ASIC2, CATSPER2, INPP5K, RFC1, RPUSD4, NR1D1, GRPEL2, ZNF567, NBL1, UFSP2, CDCA8, NPDC1, SGTB, PLP2, ZNF620, MEIS1, AGO2, DR1,
PLAUR, WDR5, CAMLG, GKN2, TFF3, KCNE3, SIK2, ELAC1, EGR3, F3, F8A1, CT47B1, KCNMB4, PGGHG, SLC14A1, USP42, LRRC41, NOL8, PMPCB, ANO1, PEG10, R3HDM2, RSPH9, OR11H4, ADPRHL1,
TGFB1, C9orf85, RCAN3, SYT5, ABHD15, CAV3, CD19, GATB, ADCY9, NDEL1, DMBX1, ZNF497, PUF60, SAT1, CCL28, RNASE11, SCN11A, LPAR3, IGSF11, PCDHB16, MAP3K9, DNAJC24, NDUFAF2, KRT14, MATR3,
CASP8, TSTD1, BANF2, PKHD1L1, ARHGEF2, ENTPD2, ARAP3, NOP58, TREML4, PPM1K, RNASEH1, PDK1, MRPS35, H1-4, LRRC63, VHL, STARD7, ADAT3, ANKRD33B, CEBPB, SLC17A9, SPEF2, SEZ6L2, STK40, RABAC1,
ZNF626, WNT5A, CDH12, HADHB, NUF2, LSM12, PLK1, BCL2L13, PIP5K1A, NEIL2, MLF2, MUC5B, RAB26, RND3, LRCH1, FCRLB, NMUR1, PMEPA1, ACSM5, FXYD6, FGL2, RPL10A, CCT4, ADCY1, FAM20B,
EEFSEC, CXCR4, DCLK3, SMARCAD1, NDUFS3, SEMA3C, CBLB, KRTCAP2, HYI, UBL5, SETBP1, PEX14, TAF13, ATF5, NDUFS2, EOGT, TARBP2, SLC26A11, SLC34A1, CLXN, APOA4, ANKRD20A4P, NUP43, WDR73, MMD,
BAZ2A, NKX2-2, PAGR1, TIMD4, EPS8L1, COQ10B, PLCD3, PREB, GARRE1, TPPP2, CALY, ZNF76, SCN1A, HNRNPR, MYO18A, SPOCK2, SLC2A9, ASB2, HBA1, MARK3, CACNG5, KCNC1, MYDGF, SNRPD2, PRRG4,
PRAG1, DHX9, COMMD5, AURKAIP1, COX17, ZNF577, SSRP1, POM121L12, MIDN, FOXO1, USP9X, IGFBP7, TMPRSS11E, LARP4B, TAAR5, CEP57, MRTFA, HARS1, MYO18B, TAMM41, CUL2, DDA1, ZNF160, VTA1, HLA-DPB1,
CEP162, SGIP1, SNRPG, ZNF594, ZNF354B, LRP10, RGS19, NCALD, NUP85, RAD51AP2, USP32, CACNG1, ACACA, KCNH5, FHL3, CWC27, EXT1, ATP5MC3, Q8NAX6, MAPK8IP2, KYAT1, CASD1, MTHFR, DLAT, OR8D1,
DDI2, GAB1, BTBD8, CSTF2T, MDS2, IRF3, NMRAL1, PUM2, XKR8, AIP, OR6K3, COX11, SRRM4, SEC11C, SLX9, LYZL1, FBXL15, MYSM1, IL32, MAPK1IP1L, CD200, KPNB1, CFAP157, LARP7, TEX9,
UCP3, ALOX15, UGGT2, CXCL14, BBOF1, SYMPK, SDHAF2, TMCO4, BCAS1, STUB1, ARAF, TRIML2, PTPN21, PITHD1, SAMD12, EDN3, SLC35H1, MTF2, ARID2, KCNK6, EVA1A, SPCS1, ERI2, HYCC1, APOL4,
MORN5, MACC1, SH3RF2, ZNHIT1, ZNF565, KLHL15, MFAP3L, NADSYN1, ANKFY1, SARDH, LDLRAD3, FOXD4L4, ERCC1, SLURP1, COA5, CHCHD5, SLAIN2, SFRP4, STX6, STXBP3, ZNF664, SERPINC1, PHTF2, SZT2, RECQL5,
ARL6IP5, FAM170A, CRAMP1, DRAM1, PRUNE2, NDP, RABIF, PWWP2B, AFG1L, PLAGL2, RNF175, FERMT1, CACNA1E, ZNF563, KLHL21, KDM2A, YP010, C8G, HELLS, ATRIP, ZSCAN16, CPAP, CDC40, EPPK1, COL7A1,
WIPF3, MCM2, NDUFS7, LINC01588, TRIM37, PRR11, TMEM14B, SH3RF3, GIPR, KCNAB1, CDK19, FCGR1A, NUP205, ABHD12B, TMPRSS11B, ZCCHC7, RWDD3, RBPJ, MTFR1, SAXO2, FGF3, CCDC134, LCMT1, CA2, CHL1,
KRT37, WNK3, ZNF576, TCERG1, EPHB3, ELF3, DSTN, ZNF689, PAK6-AS1, UTP14C, HAPLN4, ZP2, OMD, SNN, NXPE3, SWI5, ACOX3, GABARAP, ZNF621, EIF3I, ZBTB1, NFIC, CERT1, CTBS, KCNMB1,
CSNK1G1, JAK2, KIAA0319, PRPF19, HTR6, SLC35D4, NRCAM, ASAP2, MAP2K7, HSD11B2, CD276, CRYZ, GPR173, STOML3, TTC17, SLC9C2, EBNA1BP2, KRT19, ANAPC10, MDH1B, OMA1, ACTB, LGSN, L1CAM, GBP5,
GSDMA, TRIM68, ACD, UBE2A, MAMLD1, TPI1, ZDHHC24, LXN, BRI3BP, DCTN5, CEP78, FXN, CNN3, C1RL, FAM76B, ZNF749, TRIM42, PIWIL4, MARCO, DENND4B, CDC42BPA, CD44, CALN1, DIMT1, CYTH1,
SOFU1, ERP44, FBXL12, KCNH3, TOB1, ZHX1, MAST2, FZD4, STK35, KNG1, DPY19L3, SLC38A4, SACK1G, TMEM230, NSMCE4A, TST, CYGB, GUCA1B, CLBA1, PRRX1, BTG2, AAMP, SMUG1, DNASE1L1, MEIS2,
KATNB1, GRTP1, RNF111, TMEM135, KIF13A, CEBPZOS, HID1, NDUFA5, DTWD2, CST6, A2A3Q1, CNTN1, PROC, ADCK1, PHKA1, FSIP2, EEF2KMT, SINHCAF, MFAP4, ADGRL2, COX6A1, WDR44, MRPS18C, TWSG1, CHURC1-FNTB,
MSX1, IER3IP1, SPOP, RAB3IP, PNOC, OR2C3, ST6GALNAC1, TMCO1, VAC14, MSL2, CAPN10, C18orf32, ZNF585A, FMNL2, TP53TG3C, IFT52, NUDT2, SVOP, DTYMK, BRF2, MYADML2, RPL19, CBLN3, C1orf226, SIGLEC8,
RASGRF2, DEPTOR, PICK1, MTMR10, RBMXL1, NHLH2, CELA2B, POLR3D, AURKC, CAVIN1, FP15737, HSDL2, MRPS15, SNCG, AFMID, SCML2, GABRR2, UCKL1, ZBTB48, RAB6B, EPGN, EYA4, WWP2, PIGH, ST14,
WAC, LARS2, ECHDC3, MVK, GNG12, BTG1, ZNF428, APPBP2, TBX10, MINDY2, CLASP1, SLC36A1, FFAR3, EPM2AIP1, CPEB1, CTNNA3, HCK, MRS2, TOR1AIP1, NF2, DDB1, ZCCHC24, PTH2R, MLIP, RETSAT,
TSC1, SAMM50, RHBG, CES5A, OR52K1, ZNF852, ZNF510, TREM1, GPR132, AGAP1, TRIM58, PRIMPOL, TFR2, LTN1, ASAP1, EPHA3, TMEM62, MDH2, CAVIN3, RIPK2, PTTG1IP, TSHZ3, DBNDD2, PPP1R14B, OVCH1,
ZFHX2, CDKN1A, HOMER3, DLX4, ZNF92, SLC4A8, FUCA2, PROSER1, OR4C3, PIAS4, FAM229B, CENPBD1P, SNX13, SGPP1, RPL37, CCDC88A, THRB, ARFGEF2, DENND2B, SEPTIN3, KRT5, CCDC38, SLC31A2, MSMB, ZNF774,
KIF21B, CSTF1, SLC25A4, TNIK, CRIP2, MVD, CAMTA1, ERI3, ATL3, MMP16, POTEI, SEMA4B, USP39, RNF138, PRDM11, ASPRV1, CYTH4, LHFPL2, SLC1A6, B8ZZY5, EPHX4, GCOM1, ZFP36, SHISAL1, TAFAZZIN,
LGALS9B, TMC8, ACP7, NRAS, SH3BP5, PNPLA8, PIGA, RASSF6, MBOAT7, CENPP, YEATS2, SLC39A1, GCK, BHLHE23, TRIM50, ZSCAN32, CLCN4, NDUFB7, CEPT1, IMPDH2, FAM91A1, ILDR1, COMT, HRH4, BOC,
KRT71, PANK2, KIF3B, CLDN3, LTA4H, SLC7A6OS, LTBR, TEKTIP1, ATXN3L, WNT2, PSAP, SERTAD2, LUZP1, ZNF710, DBNL, CD300LG, IFT57, CLUH, NFIA, PRKAB1, SLC4A1AP, ST3GAL3, TMEM59, EIF1AX, PPP4R1,
FAAP20, ADNP2, MED30, DYNC2LI1, CYP2A13, NEIL1, YWHAH, APLP2, MMP26, LYRM9, ATG4C, RFPL3S, SRPRA, NFKBIB, C1ORF134, TBX19, FAM180A, ZNF582, SLC16A7, PNPLA5, AIG1, DHRS12, DNAJC5G, DOCK6, DMRTA1,
SMAD3, SGPP2, TMEM14C, HOATZ, CIDEA, CISD1, ATP5MJ, FAM110C, LRRC20, IL1A, AIF1L, IL36RN, C16orf78, CEACAM21, CASQ1, LIPT2, KBTBD13, RPAIN, MED13L, RBM5, KMT2E, CCDC63, SLC25A5, RBMS2, SLC24A4,
TRAF1, AP1G1, TTC3, TULP3, FTSJ3, KIFBP, ROBO3, TCEAL1, CNFN, SAMD15, NPTXR, BAZ2B, DCAF12, UBE4B, ARMCX6, LILRB4, BAIAP3, CCDC3, CUBN, CDK6, CLPS, HHATL, TAFA4, SCP2D1, SSTR1,
C3orf52, ADPGK, AKAP3, TRAP1, HAUS4, SLITRK6, ANKRD18A, TLR8, COL6A5, PAICS, ASB3, SNF8, HCLS1, GUCY1A2, BTRC, FAM117A, APCDD1, ATP5F1E, GPAM, MYO1E, TRIM69, SLC4A9, OR51T1, ZNF143, PDHX,
ZMYND19, CCDC6, NHS, CPA2, MOK, AATF, IGHMBP2, ZNF419, CEP76, SDK2, METRN, FDFT1, SAP30L, SFMBT1, CD8A, TFAP4, FZR1, PLK5, CLIP4, CMPK2, SPTAN1, ASH1L, DUSP18, SNCAIP, TFDP2,
DPYSL5, GCLC, ZBTB47, KDM4E, CUX1, ZWINT, NME8, MBTPS2, RFX7, CKS2, AP4M1, DDX51, CDC42, UPP1, NBPF15, CYP1A1, ALG3, GRIN1, ACER3, HEPN1, INKA1, MS4A7, PARPBP, SMC5, TNFSF13B,
NUDT17, ERN1, KRT8, MYOZ1, SPG21, SLC19A3, SMAD9, NAP1L6P, PIK3C2B, TAOK2, POLE3, HK1, PAQR7, MLH1, ELOVL6, PGAP2, PREPL, MTBP, KTI12, MASP2, FGFR2, MS4A6A, GPR84, KLK2, SEMA6A,
HEXIM1, PTPRE, IPO4, CORO1C, TMEM101, TGM7, ATOH8, NNT, KRTAP2-3, VCAM1, PLCD4, MYO3B, PSMD8, DHFR2, MYG1, CSTF2, HKDC1, NRF1, PRAMEF12, GPR150, RFX5, PRSS23, ICE2, S100A5, SNIP1,
RAG2, NAXD, F2Z313, PRRC1, MCTP2, TUBB, GABRA2, ZC3H11A, ATOSB, PTGES2, ATP1A1-AS1, DAPK1, PEX13, DOCK3, NECTIN4, CLEC2D, RNF141, KCTD10, SDHC, NKG7, SYAP1, POLR1E, CHRNA10, COPB1, ASIC1,
KCNAB2, ME1, CHAC1, GCFC2, SLC15A3, TMEM200A, TLK2, PIEZO1, I3L0A6, SCLY, PSMB7, ZNF407, NSUN4, GLRB, LRSAM1, CUL4B, NR2F1, KIAA1143, ATP1A4, CLDN10, PRCC, TRAPPC2, PRKCZ, FARP1, GPATCH2,
ZNF638, ACOT13, MNDA, HDGFL1, TRPV4, H4C3, CSNK2B, RHOA, TYW1, IFT80, ZC3HAV1L, CD163, IDI1, TMEM232, FTL, GID8, PRRC2C, STAP2, I3L2F9, USP5, SHISA4, ACAD11, PAK2, CD69, ARHGEF10,
METRNL, MTPAP, RAB39B, TOMM20L, LRMDA, TRIP6, ACMSD, MOAP1, SLC45A4, ADAMTS14, PNMA6A, ZFAND2A, LDOC1, ASXL2, PKD2L1, SEPTIN14, ZNF548, PHLDB3, SPMIP5, MLX, KIF27, IL6ST, GFER, SLC11A2, FOXD4L3,
ATP5MC1, ANGEL1, CABP1, TNFAIP8, A4GALT, LMCD1, TTLL8, SNX33, RPGRIP1, CTNNA1, VWF, MYBBP1A, ZFP3, PCDH8, PPWD1, ANKRD20A2P, HAUS5, SUSD4, EIF2AK3, GRN, STOX2, HYOU1, POPDC2, TVP23A, PTPRF,
GRAMD1A, NANP, ZBTB7C, PPDPFL, CHST1, LOC100132731, NSUN6, SDCBP2, ASAH1, GFM2, MAT2B, CCM2L, MAFK, CEP290, ZBTB21, LTF, COL9A3, CCL4, ZNF318, HMGN4, USP21, LRRC8A, DCST2, SSH2, TMEM213,
SCGB2B2, A8MZ04, TIMM29, C11orf96, NFYC, SPRED1, SLC75A1, APPL2, TUBB8, DENND1C, NIT1, CYSLTR2, C9JYP6, ARHGEF39, AMPD1, ERBB2, TAF12, PPP1R13L, FAM120A2P, TMUB1, PRAM1, PYGB, RALGAPA1, RWDD2B, RNASEK-C17orf49,
ASAP3, NKRF, SLC35F1, DENR, AQP5, MOSPD2, SDHAF3, STARD4, ITGB6, ZBTB7B, ADRA1D, OR6N2, PDGFD, MRPL37, TMPRSS11F, NCF1, EP400, BDKRB2, CHFR, IGSF6, EXOSC8, SLC26A6, GOLGA6L9, AGTRAP, SCGB3A2,
TENT4B, ACTG1, AANAT, TCF7, NFKB2, GABRD, HOPX, ACCS, SUSD3, WDR27, LMF1, VIP, CCNP, GLRA2, KRTAP22-2, CYP2R1, SEMA3F, ACSF3, MPZL2, RFK, YPEL2, TSPYL4, ZNF574, PWWP2A, UQCRFS1,
RASA4B, CD36, NOMO3, ZNF415, AP2M1, FAM50B, TGFBI, PDE4D, GTPBP8, PJVK, CRTC2, BARX2, IQCJ, SPINT2, OR5T1, TMEM50A, PRKD3, GLA, RELL2, TRAF3IP2, P4HA1, MTARC1, SYCE1L, MEX3D, SMC4,
SREBF2, C9orf43, RANBP1, CLPTM1L, COL13A1, GDPD2, JPT1, WBP1L, TOPORS, PRKAB2, POLR3H, RPL14, NAIP, SMARCD2, CEP72, MMRN2, SAMD4B, RFX2, EIF2D, LRP3, STRN3, AGBL5, FIMP1, HSF5, AAGAB,
VAV1, CLIC1, POLL, ANTXR1, AP2A2, MGAT1, CPE, ENTPD8, NLGN1, CDC27, SBF2, ITGBL1, PCBD2, MT-ND3, OSBP, OPALIN, TMSB10, SACM1L, ANKRD28, PMP22, MED23, CTAGE8, CCDC92, COL18A1, GAPDH,
NCBP3, SENP8, ZDHHC14, IL17RD, ZBED10P, ARPC2, TP53AIP1, LIN52, CYP19A1, MROH2B, TMEM68, LDHAL6A, TUBAL3, KIF6, GPATCH4, OR51E1, GATAD1, MYL9, CDRT15P3, METTL21C, RP9, PHYH, KCNMA1, SYCN, GATA6,
RASGRP3, FBXO27, ERICH2, MTFMT, DBP, DNAJC1, PIK3R2, LGR4, OLIG3, PTGFRN, SDHAF1, C8orf76, GON4L, C5orf22, KLC1, BUD31, ERAP2, SORD, PTCHD1, RNASEH2C, ETS1, ZNF331, CBX2, CDC42EP1, BSPRY,
SPRYD3, GLB1L3, HASPIN, VAMP7, TLX3, PLEKHG4B, UBR7, FZD3, IARS2, OLA1, FAM78B, OXER1, YWHAB, FCRL5, METTL14, PTS, GCG, CAMSAP3, LIPM, CDK12, EPHB4, UBXN11, GMNN, PPM1L, LPO,
CTF1, FLNB, CYB5A, COL25A1, SAMD5, TCAF1, GMIP, TOR1B, FGF7, CNPY3, CLIP3, SLC35E2A, KCNJ6, XRCC5, RMDN1, TBX18, ECSIT, TXNDC16, NDUFAF8, ANKRD46, MDFIC, NPFF, AKR1E2, CMAS, NR1I3,
EFHD2, VENTX, TRAPPC6B, CTR9, KLK6, HRG, ATP5ME, PGAP6, PKD2L2, TXLNG, ZNF423, NQO1, DCLRE1C, OLFML3, HBS1L, CYB561A3, PIGQ, PTGIS, PLA2R1, RCHY1, ABCA12, RNF139, PCMT1, ATL1, ACAD8,
NDST2, SLFN5, GATA3, OR4P4, DNAJC28, SELENOO, ARL6IP4, TMEM167B, CCNI, ISG20L2, CCDC81, CDIPT, GSC2, TMEM243, PIP5KL1, STRN4, CCDC163, AMELY, ARHGEF11, SYN1, LRIG2, TNFRSF10B, ANGPT4, UNC5CL, MTX1,
MAD2L1BP, DNASE1L3, VASP, MRPS30, SLC67A1, SAXO6, AGA, SPG11, RARS2, CTSZ, IDH3G, RAB8A, INTS1, BMF, CFAP206, RUNDC1, CDK2AP1, JPH2, PLK2, TRAPPC11, SLC25A2, GCC1, LAMP5, CEP43, MEPCE,
LRRC4C, GDE1, FAN1, PHF6, EVI2A, ZFP28, IPMK, GALNT15, EMC1, POMT2, GSDMD, KLHL41, KNOP1, DDTL, ASCL4, ARHGEF10L, OR2W3, INHBA, EXD1, LYSMD4, NEUROG3, PARD6G, SLC6A6, REV3L, COPS9,
TBCK, DMAP1, FBXO34, RP2, CIB3, TTC21B, ZFAT, LHFPL4, ANKMY2, ARSK, TRIM28, PI15, SPMIP4, KHSRP, BRPF1, LRRC17, STK38L, ASAH2B, NUCLEOLIN, NFU1, A8MW02, ZGPAT, MPV17L2, ACTL6A, AGPAT1,
MBNL2, NSMCE1, FAT1, ABT1, ANKS4B, N4BP1, WDTC1, ATP7A, CDC42EP3, FBXO5, ZNF25, ARMC7, SLC9D1, SETD5, KCNJ16, COX6B1, OTULIN, KIN, ITPRIPL1, SH3BGRL, TCEAL9, ACO1, ADAMTS10, ZYG11B, USP17L15
